Organism: Homo sapiens
Source: Harmonizome dataset DISEASES Text-mining Gene-Disease Association Evidence Scores
Set type: disease
Association: gene-disease associations from automated text-mining of biomedical literature
Measurement: association by text-mining

Genes (54):
COMP, COL9A2, MATN3, COL9A3, SLC26A2, COL9A1, CRELD2, ACAN, COL11A2, COL11A2P1, COL11A1, MATN1, CALM3, CALM2, CALM1, COL2A1, MATN4, MANF, SLC26A5, EIF2AK3, THBS3, COL10A1, KIF7, SON, DUSP22,
MATR3, FOXF2, DCLK3, AMIGO2, SDC3, FOXQ1, SEMA3A, ZBTB7A, SOX5, EIF2S1, LAX1, THBS4, NCAN, VWF, DCN, THBS2, SLC26A3, GYPA, BMP2, TNC, FRZB, FOXC1, CD47, FSCN3, FSCN2,
SLC26A4, HSP90B1, ILK, SFRP1

Set: multiple epiphyseal dysplasia
An osteochondrodysplasia that has_material_basis_in defective cartilage mineralization into bone which results_in irregular ossification centers of the located_in hip or located_in knee. The disease has_symptom fatigue, has_symptom joint pain. (Human Disease Ontology, DOID_12721)
